# Van Der Woude Syndrome

Organism: Homo sapiens
Source: Harmonizome dataset DisGeNET Gene-Disease Associations
Set type: disease
Association: gene-disease associations curated from genetic association studies
Measurement: genetic association by data aggregation from genome-wide association and other genetic association studies

A syndrome characterized by the combination of lower lip pits, cleft lip with or without cleft palate and cleft palate alone. (Human Disease Ontology, DOID_0060239)

Genes (102):
ACTB AGO2 AHR AIF1 AKT1 AP2A1 ARG1 BCL2 CASP3 CAV1 CCK CCL21 CCL5 CCND1 CDH2 CFAP57 CNR2 CNTN2 CPO CXCL2 CXCL8 CXCR1 CYBB CYP2E1 DCDC2
DNTT DRD2 EPHB2 ERN1 ETV6 F3 FOXA1 GLI2 GORASP1 GPT GRHL3 HMGB1 HSP90AA1 HSPA4 IDO1 IFNA1 IFNA13 IFNG IL10 IL17A IL1B IL6 IL7R IRF2 IRF3
IRF6 KISS1 LAMB2 MAP3K3 MAPK1 MST1 MT-CO2 NCF1 NECTIN1 NFATC1 NHLH1 NLRP3 NME1 NME2 NOX4 NRF1 PIK3CA PIK3CB PIK3CD PIK3CG PKM PPARG PRKAA1 PRKAA2 PRKAB1
PTGS2 PVR RELA REN RIPK4 ROCK1 RORA SIRT1 SLC22A4 STAT3 SYT1 TFAP2A TFDP1 TGFB2 TH TICAM1 TIRAP TLR4 TNF TNFSF13 TP53 TRIM69 TRPC3 UMOD WDR26
WNK1 WNK2

Link: https://www.disgenet.org/browser/0/1/0/C1847604
